# central nervous system myelin formation

Organism: Danio rerio
Source: FishEnrichr library Phenotype GeneRIF Predicted zscore
Set type: genes predicted for the term from their co-expression with genes already linked to it

Genes (51):
slit2 cobl vgll2a egfra pdgfrb atp6ap2 runx2a gbp4 ccdc80 trpc1 col1a2 per2 npnta spred2b pdlim7 hsp90aa1.2 cdx1b appb nr5a1a runx1 tgfbi ncor2 hsp70.3 lrp5 celf2
ldb2a clcn2b rxfp1 sim1a il6st vwa2 ltbp3 atp1a2a tcf7l2 mef2cb styxl2 adcyap1b abrab scube1 slit1a mul2 smyd1a serpine1 msi2b nsfa lhx9 lgr4 foxo1a pkd2 col12a1b
lurap1
